# PMC4383600 F2

Organism: Homo sapiens
Source: Enrichr library PFOCR Pathways 2023
Set type: genes read from a pathway figure of a published paper
Resource: https://pfocr.wikipathways.org/

Genes (9):
BAMBI, GDF5, MSTN, SKI, SMAD1, SMAD2, SMAD3, SMAD4, SMAD5

Study: PMC4383600
